Organism: Mus musculus
Source: Mouse Genome Informatics, Mammalian Phenotype annotations of single-gene genotypes

Genes whose perturbation gives this phenotype (9):
- Arpc1b (actin related protein 2/3 complex, subunit 1B): Arpc1b<tm1a(EUCOMM)Wtsi>/Arpc1b<tm1a(EUCOMM)Wtsi>
- Bach2 (BTB and CNC homology, basic leucine zipper transcription factor 2): Bach2<tm1b(EUCOMM)Wtsi>/Bach2<tm1b(EUCOMM)Wtsi>
- Cog6 (component of oligomeric golgi complex 6): Cog6<tm1a(EUCOMM)Wtsi>/Cog6<tm1a(EUCOMM)Wtsi>
- Dph6 (diphthamine biosynthesis 6): Dph6<tm1a(KOMP)Wtsi>/Dph6<tm1a(KOMP)Wtsi>
- Gmds (GDP-mannose 4, 6-dehydratase): Gmds<tm1a(KOMP)Wtsi>/Gmds<tm1a(KOMP)Wtsi>
- Prkab1 (protein kinase, AMP-activated, beta 1 non-catalytic subunit): Prkab1<tm1b(KOMP)Wtsi>/Prkab1<+>
- Rwdd1 (RWD domain containing 1): Rwdd1<tm1b(KOMP)Wtsi>/Rwdd1<tm1b(KOMP)Wtsi>
- Sik3 (SIK family kinase 3): Sik3<tm1a(EUCOMM)Hmgu>/Sik3<tm1a(EUCOMM)Hmgu>
- Tent5a (terminal nucleotidyltransferase 5A): Tent5a<em1(IMPC)Ccpcz>/Tent5a<em1(IMPC)Ccpcz>

Phenotype: decreased Ly6C-positive mature NK cell number
reduction in the number of mature NK cells expressing the memory marker Ly6C
Identifier: MP:0013675
Synonyms: decreased Ly6C-positive mature natural killer cell number; reduced Ly6C-positive mature NK cell number
Parent terms: is a decreased mature NK cell number; is a abnormal Ly6C-positive mature NK cell number
